# P-type manganese transporter activity (GO:0140613)

Organism: Homo sapiens
Source: miEAA, GO Annotations indirect mature

microRNAs (1):
hsa-miR-18a-3p
